Organism: Homo sapiens
Source: miEAA, NPInter mature

microRNAs (8):
- hsa-miR-1179
- hsa-miR-148b-3p
- hsa-miR-202-3p
- hsa-miR-2278
- hsa-miR-4282
- hsa-miR-493-3p
- hsa-miR-551b-3p
- hsa-miR-563

microRNA set: ZNF234
